# Sarcoma of kidney

Organism: Homo sapiens
Source: DisGeNET, all sources
Class: Neoplastic Process

Score 0.1 to 0.3 (1):
TBX18

Score below 0.1, mostly text-mined (8):
- DICER1 (dicer 1, ribonuclease III)
- EWSR1 (EWS RNA binding protein 1)
- SS18 (SS18 subunit of BAF chromatin remodeling complex)
- SYT1 (synaptotagmin 1)
- NCOA2 (nuclear receptor coactivator 2)
- CIC (capicua transcriptional repressor)
- CREB3L1 (cAMP responsive element binding protein 3 like 1)
- DUX4 (double homeobox 4)

UMLS: C0346251
